# normal protein acetylation during vegetative growth

Organism: Schizosaccharomyces pombe
Source: PomBase single-locus phenotype annotations

A cellular process phenotype observed in the vegetative growth phase of the life cycle in which protein acetylation is normal (i.e. indistinguishable from wild type). Protein acetylation is the addition of an acetyl group to a protein amino acid.

Genes whose perturbation gives this phenotype (4):
- gcn5 (SAGA complex histone acetyltransferase catalytic subunit Gcn5): gcn5delta (deletion, Western blot assay) PMID:21295010
- hat1 (histone acetyltransferase Hat1): hat1delta (deletion, Western blot assay) PMID:21295010
- mst2 (histone acetyltransferase Mst2): mst2delta (deletion, Western blot assay) PMID:21295010
- elp3 (elongator complex histone acetyltransferase subunit Elp3): elp3delta (deletion, Western blot assay) PMID:21295010

Identifier: FYPO:0003362
Synonyms: normal protein/peptide acetylation during vegetative growth
Parent terms: is a normal protein modification during vegetative growth
